sarcomere organization (GO:0045214)
Danio rerio, FishEnrichr library GO Biological Process GeneRIF Predicted zscore

Set type: genes predicted for the term from their co-expression with genes already linked to it

Genes (85):
- actc2 (actin, alpha, cardiac muscle 2)
- akt2 (AKT serine/threonine kinase 2)
- atp1a2a (ATPase Na+/K+ transporting subunit alpha 2a)
- atp2a1 (ATPase sarcoplasmic/endoplasmic reticulum Ca2+ transporting 1)
- boc (BOC cell adhesion associated, oncogene regulated)
- cap2 (cyclase associated actin cytoskeleton regulatory protein 2)
- cav1 (caveolin 1)
- cav3 (caveolin 3)
- cavin1b (caveolae associated protein 1b)
- cavin4b (caveolae associated protein 4b)
- cdon (cell adhesion associated, oncogene regulated)
- chrnd (cholinergic receptor nicotinic delta subunit)
- col11a2 (collagen, type XI, alpha 2)
- col12a1a (collagen, type XII, alpha 1a)
- col12a1b (collagen, type XII, alpha 1b)
- col18a1a (collagen type XVIII alpha 1 chain a)
- col1a1b (collagen, type I, alpha 1b)
- col2a1a (collagen, type II, alpha 1a)
- col2a1b (collagen, type II, alpha 1b)
- col4a5 (collagen type IV alpha 5 chain)
- col4a6 (collagen, type IV, alpha 6)
- dmd (dystrophin)
- dtnba (dystrobrevin, beta a)
- fbn3 (fibrillin 3)
- fermt2 (FERM domain containing kindlin 2)
- fgfr2 (fibroblast growth factor receptor 2)
- fras1 (Fraser extracellular matrix complex subunit 1)
- frem3 (Fras1 related extracellular matrix 3)
- fzd2 (frizzled class receptor 2)
- gamt (guanidinoacetate N-methyltransferase)
- gapdh (glyceraldehyde-3-phosphate dehydrogenase)
- hsp90aa1.1 (heat shock protein 90 alpha family class A member 1, tandem duplicate 1)
- hspg2 (heparan sulfate proteoglycan 2)
- inppl1a (inositol polyphosphate phosphatase like 1a)
- isl2a (ISL LIM homeobox 2a)
- itgb1a (integrin subunit beta 1a)
- jam3b (junctional adhesion molecule 3b)
- ldb3a (LIM domain binding 3a)
- lrp5 (low density lipoprotein receptor-related protein 5)
- lrrc39 (leucine rich repeat containing 39)
- macf1a (microtubule actin crosslinking factor 1a)
- mef2ca (myocyte enhancer factor 2ca)
- meis1b (Meis homeobox 1 b)
- msrb3 (methionine sulfoxide reductase B3)
- mybpc1 (myosin binding protein C1)
- mybpc2b (myosin binding protein Cb)
- myf6 (myogenic factor 6)
- myh10 (myosin, heavy chain 10, non-muscle)
- mylpfa (myosin light chain, phosphorylatable, fast skeletal muscle a)
- myo18aa (myosin XVIIIAa)
- myo18ab (myosin XVIIIA b)
- myo1cb (myosin Ic, paralog b)
- naca (nascent polypeptide associated complex subunit alpha)
- nes (nestin)
- ngs (notochord granular surface)
- nme2b.2 (NME/NM23 nucleoside diphosphate kinase 2b, tandem duplicate 2)
- notch3 (notch receptor 3)
- pdlim7 (PDZ and LIM domain 7)
- piezo1 (piezo type mechanosensitive ion channel component 1 (Er blood group))
- plod1a (procollagen-lysine, 2-oxoglutarate 5-dioxygenase 1a)
- ppp2r3a (protein phosphatase 2, regulatory subunit B'', alpha)
- rapsn (receptor-associated protein of the synapse, 43kD)
- rbm24b (RNA binding motif protein 24b)
- rock2a (rho-associated, coiled-coil containing protein kinase 2a)
- rpl5a (ribosomal protein L5a)
- rtn4a (reticulon 4a)
- sgca (sarcoglycan, alpha)
- slc6a9 (solute carrier family 6 member 9)
- smyd1a (SET and MYND domain containing 1a)
- smyd1b (SET and MYND domain containing 1b)
- smyhc1 (slow myosin heavy chain 1)
- sox9a (SRY-box transcription factor 9a)
- sptan1 (spectrin alpha, non-erythrocytic 1)
- stac3 (SH3 and cysteine rich domain 3)
- tgfb3 (transforming growth factor, beta 3)
- tmod4 (tropomodulin 4 (muscle))
- tnnt2c (troponin T2c, cardiac)
- tnnt3a (troponin T type 3a (skeletal, fast))
- trim63a (tripartite motif containing 63a)
- unc45b (unc-45 myosin chaperone B)
- uqcrb (ubiquinol-cytochrome c reductase binding protein)
- vclb (vinculin b)
- vdac2 (voltage-dependent anion channel 2)
- vgll4b (vestigial-like family member 4b)
- zeb1b (zinc finger E-box binding homeobox 1b)
